# mRNA transcription by RNA polymerase II

Organism: Sus scrofa
Source: Gene Ontology annotations
Aspect: biological process
Evidence codes: IBA biological aspect of ancestor; IEA electronic annotation; ISS sequence or structural similarity

The cellular synthesis of messenger RNA (mRNA) from a DNA template by RNA polymerase II, originating at an RNA polymerase II promoter.

Genes annotated directly (2):
- MED1 (mediator complex subunit 1): involved in, ISS; IEA
- POLR2A (RNA polymerase II subunit A): involved in, IBA

Genes annotated directly: involved in, IEA (27):
ATF2, ATF4, C5AR1, CREB1, FOXE3, HLTF, NCBP1, NCBP2, NCOA1, NFKBIZ, NR1H3, RARA, RXRA, TAF10, TAF11, TAF12, TAF13, TAF2, TAF3, TAF4, TAF4B, TAF5, TAF7, TAF8, TAF9,
VDR, ZBTB1

Identifier: GO:0042789
Synonyms: mRNA transcription from Pol II promoter; mRNA transcription from RNA polymerase II promoter
Parent terms: is a transcription by RNA polymerase II; is a mRNA transcription
